Synaptic term: integral component of postsynaptic specialization membrane
Species: Homo sapiens
Database: SynGO
GO term: GO:0099060

Annotated genes (40):
- CDH10 (cadherin 10): PMID 29030434 (intacttissue, em, antibody)
- CHRNA1 (cholinergic receptor nicotinic alpha 1 subunit): PMID 4781450 (intacttissue, em, antibody)
- CHRNA10 (cholinergic receptor nicotinic alpha 10 subunit): PMID 18420419 (intacttissue, confocal, antibody)
- CHRNA3 (cholinergic receptor nicotinic alpha 3 subunit): PMID 3380297 (cultneuron, em, antibody); PMID 12079404 (intacttissue, em, antibody)
- CHRNA4 (cholinergic receptor nicotinic alpha 4 subunit): PMID 10414976 (intacttissue, em, antibody)
- CHRNA7 (cholinergic receptor nicotinic alpha 7 subunit): PMID 11588172 (intacttissue, em, antibody); PMID 12079404 (intacttissue, em, antibody); PMID 12079404 (intacttissue, em, antibody)
- CHRNA9 (cholinergic receptor nicotinic alpha 9 subunit): PMID 18420419 (intacttissue, confocal, antibody)
- CHRNB1 (cholinergic receptor nicotinic beta 1 subunit): PMID 4781450 (intacttissue, em, antibody)
- CHRNB2 (cholinergic receptor nicotinic beta 2 subunit): PMID 3380297 (cultneuron, em, antibody); PMID 12079404 (intacttissue, em, antibody)
- CHRND (cholinergic receptor nicotinic delta subunit): PMID 4781450 (intacttissue, em, antibody)
- CHRNE (cholinergic receptor nicotinic epsilon subunit): PMID 4781450 (intacttissue, em, antibody); PMID 12832540 (intacttissue, confocal, antibody)
- EPHA7 (EPH receptor A7): PMID 11414792 (intacttissue, confocal, antibody)
- GABBR1 (gamma-aminobutyric acid type B receptor subunit 1): PMID 15749345 (intacttissue, em, antibody)
- GABRA1 (gamma-aminobutyric acid type A receptor subunit alpha1): PMID 8613776 (intacttissue, em, antibody); PMID 8876241 (intacttissue, em, antibody); PMID 21073549 (intacttissue, em, antibody)
- GABRA2 (gamma-aminobutyric acid type A receptor subunit alpha2): PMID 11168550 (intacttissue, em, antibody); PMID 22666188 (intacttissue, em, antibody); PMID 21073549 (intacttissue, em, antibody)
- GABRA3 (gamma-aminobutyric acid type A receptor subunit alpha3): PMID 12732237 (intacttissue, em, antibody); PMID 22666188 (intacttissue, em, antibody)
- GABRA4 (gamma-aminobutyric acid type A receptor subunit alpha4): PMID 16467523 (intacttissue, em, antibody)
- GABRA5 (gamma-aminobutyric acid type A receptor subunit alpha5): PMID 16998906 (intacttissue, em, antibody); PMID 16998906 (intacttissue, em, antibody)
- GABRA6 (gamma-aminobutyric acid type A receptor subunit alpha6): PMID 8613776 (intacttissue, em, antibody); PMID 8613776 (intacttissue, em, antibody)
- GABRB1 (gamma-aminobutyric acid type A receptor subunit beta1): PMID 15174078 (intacttissue, em, antibody)
- GABRB2 (gamma-aminobutyric acid type A receptor subunit beta2): PMID 15174078 (intacttissue, em, antibody); PMID 26297893 (intacttissue, em, antibody); PMID 15174078 (intacttissue, em, antibody)
- GABRB3 (gamma-aminobutyric acid type A receptor subunit beta3): PMID 21073549 (intacttissue, em, antibody)
- GABRG2 (gamma-aminobutyric acid type A receptor subunit gamma2): PMID 9464994 (intacttissue, em, antibody); PMID 9014159 (intacttissue, em, antibody)
- GLRA1 (glycine receptor alpha 1): PMID 25339867 (intacttissue, em, antibody)
- GLRA3 (glycine receptor alpha 3): PMID 22574341 (intacttissue, em, antibody)
- GLRA4 (glycine receptor alpha 4 (pseudogene)): PMID 17154252 (intacttissue, confocal, antibody)
- HTR5A (5-hydroxytryptamine receptor 5A): PMID 16082681 (intacttissue, em, antibody)
- KCNB1 (potassium voltage-gated channel subfamily B member 1): PMID 14608003 (intacttissue, em, antibody)
- KCND2 (potassium voltage-gated channel subfamily D member 2): PMID 17122053 (intacttissue, em, antibody)
- KCND3 (potassium voltage-gated channel subfamily D member 3): PMID 17122053 (intacttissue, em, antibody)
- LRFN3 (leucine rich repeat and fibronectin type III domain containing 3): PMID 18227064 (intacttissue, em, antibody)
- LRRTM1 (leucine rich repeat transmembrane neuronal 1): PMID 27565350 (cultneuron, em, overexpression)
- LRRTM2 (leucine rich repeat transmembrane neuronal 2): PMID 27565350 (cultneuron, em, overexpression)
- NLGN1 (neuroligin 1): PMID 9927700 (intacttissue, em, antibody)
- NLGN2 (neuroligin 2): PMID 27565350 (cultneuron, em, overexpression); PMID 27035941 (intacttissue, em, antibody); PMID 15540461 (intacttissue, cultneuron, em, confocal, antibody)
- NLGN3 (neuroligin 3): PMID 17897391 (intacttissue, cultneuron, confocal, wb, generic, antibody)
- NLGN4X;NLGN4Y: PMID 21282647 (intacttissue, cellfree, confocal, ip, y2h, overexpression, antibody)
- P2RX6 (purinergic receptor P2X 6): PMID 11160443 (intacttissue, em, antibody)
- SHISA7 (shisa family member 7): PMID 29199957 (intacttissue, cultneuron, nonneuron, confocal, wb, generic, ip, overexpression, antibody)
- SLITRK3 (SLIT and NTRK like family member 3): PMID 27565350 (cultneuron, em, overexpression)
